microRNA set: cellular response to interleukin-7 (GO:0098761)
Species: Mus musculus
Database: miEAA, GO Annotations indirect mature

microRNAs (40):
- mmu-miR-3100-5p
- mmu-miR-216a-5p
- mmu-miR-1a-3p
- mmu-miR-3064-5p
- mmu-miR-290a-5p
- mmu-miR-3470b
- mmu-miR-3090-3p
- mmu-miR-450b-3p
- mmu-miR-3082-5p
- mmu-miR-1896
- mmu-miR-465a-5p
- mmu-miR-425-5p
- mmu-miR-142a-3p
- mmu-miR-3087-3p
- mmu-miR-292a-5p
- mmu-miR-10b-5p
- mmu-miR-804
- mmu-miR-1195
- mmu-miR-216b-5p
- mmu-miR-298-5p
- mmu-miR-129-5p
- mmu-miR-465b-5p
- mmu-miR-3057-3p
- mmu-miR-465c-5p
- mmu-miR-1953
- mmu-miR-212-3p
- mmu-miR-149-5p
- mmu-miR-3089-5p
- mmu-miR-15a-5p
- mmu-miR-384-3p
- mmu-miR-363-5p
- mmu-miR-23a-3p
- mmu-miR-5113
- mmu-miR-5135
- mmu-miR-181a-5p
- mmu-miR-3085-3p
- mmu-miR-345-5p
- mmu-miR-1952
- mmu-miR-1943-5p
- mmu-miR-10a-5p
